Organism: Homo sapiens
Source: Harmonizome dataset DisGeNET Gene-Disease Associations
Set type: disease
Association: gene-disease associations curated from genetic association studies
Measurement: genetic association by data aggregation from genome-wide association and other genetic association studies

Genes (8):
MIA, TFPI, HIF1A, COL2A1, LRP5, TRPV4, A2M, POMC

Gene set: Femur Head Necrosis
Link: https://www.disgenet.org/browser/0/1/0/C0015814
